Transcription factor: ZNF439 (zinc finger protein 439)
Species: Homo sapiens
Database: ChEA3 tissue library, breast
Content: genes co-expressed with the factor in samples of this tissue

Co-expressed genes (300):
ZNF506 ZNF347 ZNF383 CROCCP3 ZNF562 GABPB2 ZNF891 ZNF440 MTRFR ZNF559 ZNF829 ZNF154 AGO3 ZNF667 C2orf92 MCF2L2 LRRC57 ZNF470 SLFN12L ZNF793 CYB5R5 CYP3A5 CFLAR SLC35E3 CNKSR3
ZNF844 NPHP1 INTU ODF2L RP11-111M22.2 CA5A GALR1 SNX29P2 MORN3 GTF2IRD2 RPS6KA5 MTO1 RASEF LRMDA ZNF471 ZNF264 ZNF445 DRAXIN CHST12 ZNF713 ZNF605 RP11-58E21.1 NOPCHAP1 KLRD1 MPV17L
LRIG2 CCDC30 SMIM8 PLEKHA5 PLA2G4C ZNF674 CRYBB2P1 WDR31 ACOT11 ASPA TMEM236 OLA1P3 ZNF568 SLC71A3P SLC25A16 ZNF225 WTIP ZNF665 ZNF69 FAM227A TRMT9B HINFP C4BPB HEMK1 TVP23C
RPAP2 ZNF850 SPEF2 SAG RP3-449O17.1 SCAI AP4S1 NIBAN3 HYKK ADCY2 PEAK1 PLCXD1 CSPG4P12 ZNF611 HLA-L CFAP221 SLC9A7P1 RP11-307A17.2 FGF13 ZNF8 ASB3 TCF23 WDR93 ZNF519 ZNF549
L3MBTL1 KCNAB3 ARL17B ZNF554 TSLIG3C ALG11 APBA3 ZNF626 C15orf40 MIPOL1 NMNAT1 TOGARAM2 MSH5 RP11-169L17.3 ZNF345 ANKRD36BP2 CTD-2554C21.2 HOOK3 NPIPB4 AP000347.2 PEX26 C2orf81 PPP5D1P CATSPERG CCDC122
ABRAXAS1 FRK WDPCP CHST6 FAM228B ATXN3 SZT2 OPRD1 ZNF835 DNAL1 KCNA7 EP400P1 TMEM67 SEC14L6 DAPK2 NPFFR1 ZNF37BP DACT3 LYRM7 ANKRD44 HLA-DQA1 KPNA5 LRRTM4 ZNF621 C2CD3
NOS1 ZKSCAN3 CFAP69 GOLGA2P5 SLC25A34 TMEM212 MITD1 RP11-10O17.1 ASTN2 GSG1 FAM221A CCDC144BP SCN3B RP11-308D16.2 CATSPER2 CCDC125 C5AR2 MORC4 CCDC144A RP11-455G16.1 ADAM32 THAP6 KIR3DX1 PCDHGA8 DHODH
RP11-44D5.1 LRRC2 SULT1B1 PSPN TSPAN10 HELB ADAMTSL3 CFAP97D1 ABHD18 SMIM31 CHRNA7 RILPL2 PNLIPRP1 DPY19L2P2 N4BP2L2 IDO2 METTL2B GTF2IP7 TCAF2 IZUMO1 DCDC1 CCDC157 APOL4 PCDHA4 MAPKAPK5
ORAI2 ZNF714 ZNF556 MYLK3 ZNF385C ZFP82 ZNF558 RP11-74M13.4 AC156455.2 ZNF662 ZFP14 ZBTB8A ZNF677 NANOG NKTR PPIP5K2 RP5-1063M23.3 GK5 ZSCAN30 CCDC57 XPNPEP3 CCDC38 CEP112 CTCFL CYB5R4
POLR1HASP OR7D2 RNF125 CACNB4 ZNF493 FCRL5 C3orf62 BLOC1S6 CTD-2311M21.2 ATP6V0A2 RAD51D SANBR ZNF529 ACBD7 UNC13C RP11-15G8.1 STARD9 TSSC2 TMEM266 TBC1D32 IL12RB1 UNC80 SLC4A5 RILPL1 EFHC1
XKR4 CRLF3 ABCB9 SBF2 ZBTB8B ARHGAP22 RP5-1000K24.2 ONECUT3 ATP6AP1L MOGAT3 TMEM116 CCDC180 ATP9B GYG2P1 LRCH3 ZNF826P AC008072.1 FBXL2 ZNF814 CLN5 SPN ZNF396 CTC-281F24.3 GPR82 KATNAL2
ZNF546 COL28A1 CRX ZNF430 YIPF4 PAAF1 AMT ZNF280D FLT3LG KIAA2012 NLRC3 CCDC90B STK33 LINC02898 TCEANC2 SPACA6 PKD1L2 ZNF716 LINC02210 ZNF397 ATP1A4 PYHIN1 L3MBTL4 ZNF321P FBXO15
